GO term: tRNA-guanosine(34) queuine transglycosylase activity
Species: Xenopus laevis
Database: Gene Ontology annotations
Description: Catalysis of the reaction: guanosine34 in tRNA + queuine = guanine + queuosine34 in tRNA.
Identifier: GO:0008479
Synonyms: eTGT; queuine tRNA-ribosyltransferase; queuine(34) transfer ribonucleate ribosyltransferase; tRNA-guanosine(34) queuine transglycosylase
Parent terms: is a pentosyltransferase activity; is a catalytic activity, acting on a tRNA
Aspect: molecular function
Evidence codes: IEA electronic annotation; ISS sequence or structural similarity

Genes annotated directly (3):
- qng1.L (Q-nucleotide N-glycosylase 1 L homeolog): enables, IEA
- qtrt2.L (queuine tRNA-ribosyltransferase accessory subunit 2 L homeolog): enables, IEA
- qtrt1.S (queuine tRNA-ribosyltransferase 1 S homeolog): enables, IEA; ISS
